Organism: Homo sapiens
Source: ChEA3 tissue library, upper GI
Content: genes co-expressed with the factor in samples of this tissue

Co-expressed genes (300):
IRF5P1, C3P1, BRS3, SDCBPP2, RP11-328J14.2, RP11-482L11.1, CTB-167G5.6, KCNV1, RP11-81A1.3, MIP, ASLP1, PCDHGA8, SLITRK5, SPATA31A7, BTF3P4, IGHVII-28-2, POLK, OR7E12P, PLCD4, LARP7, NUGGC, GAPDHP68, RP11-307O1.1, CLEC12A, ACTG1P17,
MDM4, PAAF1, PGAP2, MANEA, BAZ2B, MRPL53, ZNF283, MRPS11, RPL36AP48, NEXMIF, SLC25A45, ASRGL1, PCDHGB4, ZNF471, RASGRP3, NPM1P6, CATSPERG, ZKSCAN7, ZEB2, LIMD2, CASP8, C4BPB, NFX1, ZNF665, NBPF9,
CYB5R2, TFPI, CCDC144A, ZNF382, CTCFL, ZNF252P, CDKL5, OLA1P3, VCAN, CD38, PNISR, RP11-111M22.2, SYNRG, RP5-1000K24.2, PROSER3, RPS25, CLEC2D, LYRM4, STK33, UBA52P3, MCF2L2, FMNL3, TZMP1, AKTIP, RNFT2,
CCDC12, KLRD1, AC017080.1, DNAH8, CLNK, COX16, ZNF347, GPR137C, ZNF385D, ZNF385C, PIGB, ZNF584, SAMD5, CYP46A1, YJU2B, SYT12, NPHP3, RP11-12M9.3, EDNRA, MTRNR2L12, GOLIM4, ZNF891, ICE2, ZNF713, RP11-532L16.1,
SPATA31C1, RBM8A, USP26, LRP12, AC073333.1, IKZF3, COL21A1, SRPX, CRYBB2P1, RBM39, ARHGAP15, PGM5P2, RPS6KA5, PPP5D1P, TERB1, C6orf141, ASF1A, YWHAQP5, ZBTB8B, POLR3F, COL5A1, RP11-362F19.2, MN1, SPATA6L, RP11-124L9.2,
RPS20P22, KCNN3, DDHD1, RUFY2, MGARP, C5AR2, C22orf39, IER3IP1, CCDC32, UNC13C, ARV1, RPL7P10, HECW2, ADH4, HYDIN2, ASB3, KIR3DX1, IL12RB1, RP11-402K9.1, RP11-21G15.1, TRHDE, VNN3P, IDO2, ALPK1, CTF1,
GGA1, PLPP3, ROR2, RP11-382D8.5, SFXN2, A1BG, ATP8B3, GYG2P1, ITGA10, ZKSCAN3, SLC35E3, NSL1, P2RX4, ZNF556, ZNF529, VEZF1P1, CYYR1, HTN1, ZIC4, PPIP5K2, SNCAIP, ZNF490, CHRM5, CNTN5, RP1-217P22.2,
PLEKHA5, RP1-76C18.1, TRIM73, NPAS3, RUNX1T1, PLIN5, ESR2, GCFC2, PPP1R12A, ABRAXAS1, AHI1, TCAF2, CA5A, SHD, SPACA7, SCD5, MIPOL1, GPATCH11, RPL31, IFI27L2, POLM, ZNF677, CARF, SLC4A8, RPS4XP17,
TMA7, ZNF37A, PDRG1, RPL23AP77, CYP8B1, MRPL22, CFDP1, C9orf152, SEPTIN7P2, SEMA4G, HAMP, ZNF585A, CNKSR3, FBXO15, RP11-153I24.5, UQCC3, GPC2, SUSD5, ZNF542P, GDF10, ZNF519, ADAMTSL3, HCAR1, WTIP, GRAMD4P3,
PSMC3IP, LRCH3, ACBD7, LRRC19, LRRN4CL, TMEM210, TRPV3, FSIP2, NPW, RPL27, POLN, RPS28, TRAPPC3L, FLRT2, TPK1, HECW1, SHISAL2A, TTLL7, IL27, SDK2, CCN6, FOXL2NB, SNX22, CEP78, SGK3,
CACNG8, CFAP69, ARHGAP28, TPH2, SLC35E2A, ATP10B, KYNU, TTC7B, NCAN, GSG1, TBC1D3L, CDH7, ZNF774, METTL22, HSPE1P10, ANAPC11, SLC11A1, COXFA4, CLN3, BEST1, SLC26A8, ZBP1, MYO15A, SHPRH, TCF23,
IGHVII-30-43, RP11-586D19.1, ITK, TNFSF14, RBM44, AC098614.2, AC004824.1, AC004824.2, ASB4, GTF2IP20, RPL34, PLXDC1, NAV3, RPL38, ZC3H11D, ATP9B, TXN2, CATSPERT, RIPPLY3, EIF4E, RP11-55K22.2, MALT1, HMGCLL1, RPL11, PLCXD3

Transcription factor: ZNF626 (zinc finger protein 626)
